Gene list: brf2
Species: Homo sapiens
Database: Harmonizome dataset GeneRIF Biological Term Annotations
Description: BRF2, RNA polymerase III transcription initiation factor 50 kDa subunit. This gene encodes one of the multiple subunits of the RNA polymerase III transcription factor complex required for transcription of genes with promoter elements upstream of the initiation site. The product of this gene, a TFIIB-like factor, is directly recruited to the TATA-box of polymerase III small nuclear RNA gene promoters through its interaction with the TATA-binding protein. [provided by RefSeq, Jul 2008] (NCBI Entrez Gene Database, 55290)
Set type: biological term
Association: gene-biological term associations from literature-supported statements describing functions of genes
Measurement: association by literature curation

Genes (3):
- BRF1 (BRF1 general transcription factor IIIB subunit)
- BRF2 (BRF2 general transcription factor IIIB subunit)
- MAF1 (MAF1 negative regulator of RNA polymerase III)
